# Arachidonyltrifluoromethane

Organism: Homo sapiens
Source: Probes & Drugs

Targets (11):
- ALDH1A1 (aldehyde dehydrogenase 1 family member A1): biochemical pActivity 4.7
- PLA2G4A (phospholipase A2 group IVA): inhibitor; biochemical pActivity 5.64
- MGLL (monoglyceride lipase): biochemical pActivity 5.2
- FAAH (fatty acid amide hydrolase): biochemical pActivity 7.91
- PLA2G4B (phospholipase A2 group IVB): biochemical pActivity 6.1
- FTL (ferritin light chain): biochemical pActivity 4.8
- PLA2G4C (phospholipase A2 group IVC): biochemical pActivity 6.38
- BLM (BLM RecQ like helicase): biochemical pActivity 4.6
- CNR1 (cannabinoid receptor 1): biochemical pActivity 4.6
- MAPT (microtubule associated protein tau): biochemical pActivity 4.55
- FFP: biochemical pActivity 4.55
